Gene list: PMC4142219 F3
Species: Homo sapiens
Database: Enrichr library PFOCR Pathways 2023
Study: PMC4142219
Set type: genes read from a pathway figure of a published paper
Resource: https://pfocr.wikipathways.org/

Genes (12):
- CFTR (CF transmembrane conductance regulator)
- CCK (cholecystokinin)
- AMY1
- AMY2A4
- AMY2B (amylase alpha 2B)
- AMY2A2
- PNLIP (pancreatic lipase)
- LRP2 (LDL receptor related protein 2)
- CTRL (chymotrypsin like)
- AMY2A5
- AMY2A3
- AMY2A (amylase alpha 2A)
